Regulator (lncRNA or gene): DNM3OS (DNM3 opposite strand/antisense RNA)
Species: Homo sapiens
Database: LncTarD

Positively regulated targets (4):
- HIP1 (huntingtin interacting protein 1): Oral cavity cancer, ceRNA(miR-204-5p), cell viability(+);cell migration(+); PMID 32463958
- MAP3K3 (mitogen-activated protein kinase kinase kinase 3): Ovarian cancer, ceRNA(miR-193a-3p), cell proliferation(+);cell invasion(+);cell migration(+); PMID 34027641
- SMAD6 (SMAD family member 6): Retinoblastoma, ceRNA(miR-134-5p), cell proliferation(+);cell migration(+);epithelial to mesenchymal transition(+); PMID 31992960
- SNAI1 (snail family transcriptional repressor 1): Gastric cancer, cell proliferation(+);cell migration(+);cell invasion(+);epithelial to mesenchymal transition(+); PMID 30770102

Negatively regulated targets (1):
- IGF1 (insulin like growth factor 1): Osteoarthritis, ceRNA(miR-126), cell viability(+);cell proliferation(+);apoptosis process(-);cell invasion(+);cell migration(+); PMID 31526393
